# FOXS1 (forkhead box S1)

Organism: Homo sapiens
Source: ChEA3 tissue library, upper GI
Content: genes co-expressed with the factor in samples of this tissue

Co-expressed genes (300):
TIMM8BP2, UBE2D3P1, RP11-436J20.1, CKLF-CMTM1, ZNF239, RPSAP29, RP11-458F8.3, MYOM2, CTD-2161E19.1, RP13-15M17.1, RPL37P15, RP11-124L9.6, HNRNPA3P3, LACTB, RPL34P23, ZNF260, RPS11P7, AC091633.2, RPLP1P11, HNRNPCP2, RP11-373E16.1, SH3GL1P3, PDPN, RP11-40C6.2, SIKE1,
RP11-864N7.2, TRAPPC9, DEPDC7, RP11-977G19.10, CDC40, SDHAP3, GUSBP9, SRARP, BNIP1, BSN, RP11-428J1.2, CRLF2, RP11-477G18.2, PKP2, CERS1, CEP250, PCBP4, RPS19P1, AC008753.3, STING1, P2RX3, LAT2, RPLP1P6, NFKBIL1, TMEM70,
RPL37P23, HDAC4, RPL9P32, FBLN5, CTC-425K20.1, PRR5, PAIP1, AC016727.3, GRIN2B, PCBD1, GPR62, POLA1, SH3GL1P1, RPL3P7, PALD1, TLCD3A, MRNIP, GABBR1, FZD8, CNIH3, NECTIN4-AS1, TMEM18, ATRAID, GPBP1L1, TRAPPC5,
AC007040.11, RP1-274L7.4, AP000936.1, NDUFAF1, ZFAND4, ZDBF2, ZNF177, ZNF254, RP11-586D19.1, MRPL38, ROBO3, DHRS4L2, PPP1R1B, DEAF1, GSTM4, RP11-261B23.2, RPL4P4, RP11-302B13.1, XPNPEP3, PSMC1P1, ZNF826P, SAXO6, HNRNPA3P6, CIDEB, BLVRA,
CIBAR2, EPPIN, CD96, SLC5A4P1, KIN, SDS, ARIH2OS, ATG101, CENPBD1P, HPSE2, RAC1P2, DNAJC15, RMP64, QTRT2, SNRPA1, ADAT2, LEMD2, PCDHGB4, RP11-10G12.1, RPL21P39, TMEM256, PET100, LAMTOR3, ZNF664, MRPS15,
TUBBP1, DCHS2, MRPL2, AFF2, CYLD, STARD4, PIK3CA, PIPOX, SERTAD2, RGS3, XXBAC-BCX105G6.12, BCL9, PLAG1, FHL2, ZRANB2, ABCA11P, AC000081.2, RPS17P14, UQCR10, MRPS9, FDPSP3, GAMT, RP11-203F10.6, OTP, CRISP1,
HNRNPCL1, RP11-252O18.3, CRYL1, LRTM2, NLRP14, GLI2, RP11-407N8.4, RNF216, ANKRD30BP1, ANKRD34C, RP11-35D5.4, EGFL7, RP11-130L8.3, USPL1, PEAR1, CYP2E1, SKAP2, INAFM1, VAMP7, PUSL1, UFD1, MYG1, RP11-318C24.1, GPLD1, MAN2A1,
ANAPC7, SLC16A2, COMMD7, DDA1, RP11-25I15.1, RGPD4, AVPR1A, GTF2F2, SCML4, TMEM185A, KCNAB3, RP13-512J5.1, ADCY10P1, EID1, RRM2P2, NAT9, NF2, RP11-83M16.4, NIFKP7, EBPL, RP3-466I7.1, RP11-167N24.3, RP11-298A10.1, FARP1, SPC25,
FABP4, AC136616.1, PMS2, SFRP4, REM1, ORC5, ZNF157, MT1L, ACKR2, DCTN3, TSPAN12, NLN, RP11-212P7.1, HLA-DRB8, CXCL14, MRPS34, SHISAL2B, RP11-9J18.1, RP11-709P2.1, NXF3, OIT3, ENPEP, LRRC41, PRLHR, ENO1P2,
RP1-232L22__A.1, RPS3AP47, NAA15, PCDHGA1, COX5A, H3C4, RP11-1036F1.1, NPM1P4, NBR2, CHRNA7, ARHGEF38, ETFA, RP11-47I22.4, TMEM33, ALDH8A1, NHSL2, NOP9, TSEN15, RP11-397E7.1, MRPS18A, TMEM88, BMP4, SERPINB6, SUGT1P3, RPL38,
CRIPTO3, UCKL1, SPDYE7P, AC159540.14, FATE1, NF1P8, TMEM254, RP11-762I7.5, RCHY1, LCA5L, RAD1, CITED1, NDUFV1, UBE2D2, TRIM13, PARVB, CNPY2, FMN1, IDH3G, N4BP1, HCFC1R1, SF3A1, ZBED6, TIMMDC1, RP11-310N16.1,
RRP7A, FAM114A1, NME1, EXTL3, VPS4B, GCA, DYSF, MB21D2, HECTD4, ZNF844, RP11-829H16.1, PKIG, PPP1R14A, DRG2, CR848007.5, CR769776.3, CERCAM, RP11-756G12.1, ZPBP, GSTT2, SSR2, CHSY3, OR51E1, OR52Z1, PTTG1
